# normal growth on hydrogen peroxide

Organism: Schizosaccharomyces pombe
Source: PomBase single-locus phenotype annotations

A phenotype in which vegetative cell population growth is normal (i.e. indistinguishable from wild type) in a medium containing hydrogen peroxide.

Genes whose perturbation gives this phenotype (44):
- atf1 (Atf-CREB family transcription factor Atf1): atf1-10D/E (amino_acid_mutation, Overexpression, cell growth assay) PMID:28652406; atf1-6D (amino_acid_mutation, Overexpression, cell growth assay) PMID:28652406; atf1-7D (amino_acid_mutation, Not assayed or wild type, cell growth assay) PMID:28652406
- bcp1 (thioredoxin peroxidase): bcp1delta (deletion, cell growth assay) PMID:24521463
- bfr1 (plasma membrane brefeldin A efflux transporter Bfr1): bfr1delta (deletion, cell growth assay) PMID:33223513
- cip1 (RNA-binding protein Cip1): cip1delta (deletion, cell growth assay) PMID:16914721
- cip2 (RNA-binding protein Cip2): cip2delta (deletion, cell growth assay) PMID:16914721
- clr3 (class 2 histone deacetylase Clr3): clr3delta (deletion, cell growth assay) PMID:23874237
- egt1 (ergothioneine biosynthesis protein Egt1): egt1delta (deletion, cell growth assay) PMID:27005325
- gaf1 (DNA-binding transcription factor, nutrient sensing, zf-GATA-type Gaf1): gaf1delta (deletion, cell growth assay) PMID:33223513
- grx3 (CIA machinery monothiol glutaredoxin Grx3): grx3delta (deletion, cell growth assay) PMID:15796926
- hri1 (eIF2 alpha kinase Hri1): hri1delta (deletion, cell growth assay) PMID:33223513
- ish1 (nuclear envelope Ish domain protein Ish1): ish1delta (deletion, cell growth assay) PMID:11751918
- lsk1 (P-TEFb-associated cyclin-dependent protein kinase Lsk1): lsk1delta (deletion, cell growth assay) PMID:20605454
- med18 (mediator complex subunit Med18): sep11-556 (unknown, Not assayed or wild type, cell growth assay) PMID:10392445
- med31 (mediator complex subunit Med31): sep10-412 (unknown, Not assayed or wild type, cell growth assay) PMID:10392445
- med8 (RNA polymerase II mediator complex subunit Med8): sep15-598 (unknown, Not assayed or wild type, cell growth assay) PMID:10392445
- mfs1 (MFS family transmembrane transporter Mfs1): mfs1delta (deletion, cell growth assay) PMID:33223513
- mfs2 (MFS family membrane transporter): mfs2delta (deletion, cell growth assay) PMID:34352089; mfs2-stemdead (nucleotide_mutation, Overexpression, cell growth assay) PMID:34352089
- mpr1 (histidine-containing response regulator phosphotransferase Mpr1): mpr1delta (deletion, cell growth assay) PMID:10749922
- mti3 (mitochondrial translation initiation factor): mti3delta (deletion, cell growth assay) PMID:31350787
- mxr1 (peptide methionine sulfoxide reductase): mxr1delta (deletion, cell growth assay) PMID:24118096
- mxr2 (peptide-methionine (R)-S-oxide reductase Mxr2): mxr2delta (deletion, cell growth assay) PMID:24118096
- oxs1 (oxidative stress transcription coactivator/ribosome recycling protein Oxs1): oxs1+ (wild_type, Overexpression, cell growth assay) PMID:27664222
- pap1 (DNA-binding transcription factor, oxidative stress-responsive Pap1/Caf3): pap1-C523A (amino_acid_mutation, Not assayed or wild type, cell growth assay) PMID:23525001; pap1-C259S (amino_acid_mutation, Not assayed or wild type, cell growth assay) PMID:23525001; pap1-C259S,C290S (amino_acid_mutation, Not assayed or wild type, cell growth assay) PMID:23525001; 1 more
- pcs2 (phytochelatin synthetase): pcs2delta (deletion, cell growth assay) PMID:27005325
- pgr1 (glutathione reductase Pgr1;glutathione-disulfide reductase Pgr1): pgr1+ (wild_type, Overexpression, cell growth assay) PMID:9287302
- plb1 (lysophospholipase 1): plb1delta (deletion, cell growth assay) PMID:12715160
- pmp20 (thioredoxin-related chaperone Pmp20): pmp20delta (deletion, cell growth assay) PMID:24521463
- pnk1 (DNA kinase/phosphatase Pnk1): pnk1-K269R (amino_acid_mutation, Not assayed or wild type, cell growth assay) PMID:22748672; pnk1delta11-48 (partial_amino_acid_deletion, Not assayed or wild type, cell growth assay) PMID:22748672; pnk1deltaKD (partial_amino_acid_deletion, Not assayed or wild type, cell growth assay) PMID:22748672; 1 more
- prr1 (stress-responsive DNA-binding transcription factor Prr1): prr1-D418E (amino_acid_mutation, Not assayed or wild type, cell growth assay) PMID:20919928
- ptc4 (mitochondrial serine/threonine protein phosphatase PP2C catalytic subunit Ptc4): ptc4-R8A,R10A (amino_acid_mutation, Not assayed or wild type, cell growth assay) PMID:22139357; ptc4-R27A (amino_acid_mutation, Not assayed or wild type, cell growth assay) PMID:22139357
- pyp2 (protein tyrosine phosphatase Pyp2): pyp2-LF (partial_amino_acid_deletion, Overexpression, cell growth assay) PMID:23690545
- rnc1 (RNA-binding protein Rnc1): rnc1delta (deletion, cell growth assay) PMID:31911490
- rpb1 (DNA-directed RNA polymerase II subunit Rpb1): rpb1-CTD-S2A (amino_acid_mutation, Not assayed or wild type, cell growth assay) PMID:20605454
- rpb7 (DNA-directed RNA polymerase II subunit Rpb7): rpb7+ (wild_type, Overexpression, cell growth assay) PMID:25530312
- san1 (RING finger protein): san1delta (deletion, cell growth assay) PMID:21324894
- sod1 (superoxide dismutase Sod1): sod1delta (deletion, cell growth assay) PMID:16428309
- sod2 (manganese superoxide dismutase): sod2delta (deletion, cell growth assay) PMID:27005325
- SPOM_SPBC530.02 (transporter): SPBC530.02delta (deletion, cell growth assay) PMID:34352089
- spt8 (SAGA complex subunit Spt8): sep9-307 (partial_nucleotide_deletion, Not assayed or wild type, cell growth assay) PMID:10392445
- ssa1 (heat shock protein Ssa1): ssa1delta (deletion, cell growth assay) PMID:33225241
- tif452 (translation initiation factor eIF4E, 4F complex E subunit): tif452delta (deletion, cell growth assay) PMID:33223513
- txc1 (poteasome interacting protein Txc1): txc1delta (deletion, cell growth assay) PMID:21091378
- txl1 (thioredoxin-1-like protein Txl1): txl1delta (deletion, cell growth assay) PMID:17476701; txl1delta (deletion, cell growth assay) PMID:21091378
- wis1 (mitogen-activated protein kinase kinase Wis1): wis1-C11S (amino_acid_mutation, Not assayed or wild type, cell growth assay) PMID:31932483; wis1-C477S (amino_acid_mutation, Not assayed or wild type, cell growth assay) PMID:31932483; wis1-C394S (amino_acid_mutation, Not assayed or wild type, cell growth assay) PMID:31932483; 1 more

Identifier: FYPO:0000962
Synonyms: normal cell population growth in presence of hydrogen peroxide; normal cell population growth on H2O2; normal cell population growth on hydrogen peroxide; normal vegetative cell population growth on hydrogen peroxide
Parent terms: is a normal vegetative cell population growth
